Organism: Homo sapiens
Source: TFLink, small-scale evidence

Targets (2):
- TYR (tyrosinase): inferred by curator [TRRUST]; PMID 29087512, 10707962
- TYRP1 (tyrosinase related protein 1): inferred by curator [TRRUST]; PMID 29087512, 10707962

Transcription factor: TFEB (transcription factor EB)
